THAP12 (THAP domain containing 12)
Homo sapiens, ChEA3 tissue library, prostate

Content: genes co-expressed with the factor in samples of this tissue

Co-expressed genes (300):
NOC3L MIB1 YES1 WAPL CEP57 NAA30 CHUK NBN RBM27 TAF2 ATAD1 IPMK CEP170 R3HCC1L UBA2 CHML EXOC6 CPD MIS18BP1 PPP6R3 EEF1AKMT2 CTDSPL2 TRIM37 GABPA FAM149B1
CCDC43 ICE1 BMI1 TRAPPC6B EFR3A MTBP PTPN11 HYLS1 DESI2 CYRIB KTN1 FAM76B ZNF281 NPAT RBM7 KITLG COX15 RAB8B NIN RNMT MSH6 CDK17 TMEM64 YME1L1 ITCH
NRIP1 PCGF6 LRP12 CDC27 SHLD2 ZFP91 USP12 ALKBH8 PIP4K2A TEX10 RPS6KB1 RIF1 PPP4R3B MSH2 DDX50 MCM8 NEDD1 SAMD8 ITGB1 ABRAXAS2 VCPIP1 FGFR1OP2 SMC6 DPY19L1 POLD3
VAPA METTL4 MRE11 VIRMA RUFY2 CAMSAP2 WASHC4 PPP2R5E GOLT1B LGR4 SS18 VEZF1 PI4K2B PAX6 CEP192 GTF2H1 ARHGAP5 SOCS4 TMEM123 TLK2 ATP6V1C1 RICTOR CUL5 CHM MAP4K5
MIMS1 CCNJ SOS2 MSANTD4 CALU AP3M1 SRBD1 PHF20L1 RAP2A PTAR1 WDR43 PRKCI LMBR1 MAP4K3 NUDT21 BRIP1 TBC1D12 RPL36AP15 ATP13A3 POGLUT3 RAB3GAP2 ETAA1 LPGAT1 SLC36A4 ZFR
SGMS1 KIF18A KIAA0586 USP37 BACH1 BRD7 RRAS2 SLC30A6 FAM204A CEP76 ZBTB35 PAPOLA RBBP5 RPE MTIF2 SMARCA5 TASOR DNAJC24 TMEM263 DIS3 DPP8 ZZZ3 PSMC6 PPP4R3A NMD3
SAR1A MOB1A TRMT6 PIK3CA USP32 ATE1 SPIRE1 PRMT3 TMX3 C11orf58 MTRR HNRNPR TTC33 UTP25 ATL2 CEBPZ ERGIC2 CEP128 NAA25 METTL15 UTP23 BTBD1 SCFD1 RBL1 WDR35
THOC1 DNA2 GPR180 DEK NUP107 OXR1 EMSY CACNG6 CEP350 SIRT1 CCDC15 ASAH2B CLNS1A RAB22A TFAM BZW1 CSGALNACT2 GAPVD1 PAIP1 AL356053.1 ASAH2 DDX52 UTP20 AP1S2 RPRD1A
CEP120 SMCHD1 HIF1A EDEM3 NR3C1 LNPK RAC1P7 PSD3 TBC1D23 TM9SF3 ATP11C XRN2 EML4 ZNF639 DPY19L4 AKT3 NFYB PIBF1 CCDC82 ZNF227 UBE2D1 EDIL3 IMPA1 TRAPPC8 MAPK8
PNPT1 ZHX1 TMEM215 USP25 ARFGEF2 DLG1 APPL1 CBFB TBC1D31 FAM3C HSPA13 INTS7 PSEN1 ZNF146 ATAD5 TRMT5 G2E3 C1GALT1 NRBF2 SPAG9 CANX CACUL1 POLR3A HELLS MDFIC
ATF6 PROS1 DENR TMX1 DDX10 HERC4 PAWR ORC2 DNAJC25-GNG10 LIN7C OSGIN2 FANCM MRPS30 AP5M1 ICE2 CEP290 RNGTT CCDC7 GTF3C3 GPATCH2 MINPP1 CEP170P1 AGFG1 SLCO1B3 STAMBPL1
ANKIB1 GEN1 SENP1 THAP12P7 ARHGEF12 SLF2 RBBP8 IFIT5 SLC5A3 RHEB GOLGA5 RASSF8 NEK7 KMT5B CEP295 ERCC6L2 CEP78 SP3 ZNF644 GXYLT1 FBXL3 MAP3K7 TMEM106B SOCS6 CABYR
